# abnormal neural crest

Organism: Xenopus laevis
Source: Xenbase phenotype annotations

Abnormality of neural crest.

Genes whose perturbation gives this phenotype (4):
- wnt8a.S (Wnt family member 8A S homeolog): mRNA injection PMID:38499770; morpholino injection|mRNA injection PMID:38499770
- yap1.L (Yes associated protein 1 L homeolog): morpholino injection PMID:38499770; morpholino injection|mRNA injection PMID:38499770
- wnt8a.L (Wnt family member 8A L homeolog): mRNA injection PMID:38499770; morpholino injection|mRNA injection PMID:38499770
- yap1.S (Yes associated protein 1 S homeolog): morpholino injection PMID:38499770; morpholino injection|mRNA injection PMID:38499770

Identifier: XPO:0100368
Synonyms: abnormality of neural crest
